ZNF484 (zinc finger protein 484)
Homo sapiens, ChEA3 tissue library, breast

Content: genes co-expressed with the factor in samples of this tissue

Co-expressed genes (300):
ERCC6L2, ZNF510, SP3, RBM12B, ZBED6, ZNF845, RLIM, DDX6, PPP6R3, RANBP2, ZDHHC20, SOCS4, HECTD1, ARHGAP12, PTPN4, MATR3, BIRC6, ZNF451, MIB1, RBAK, INPP4B, ALMS1, CAND1, ZNF254, SETX,
ZMYM2, MED13, RIF1, PDS5A, ZNF12, PHF3, DMXL1, ZNF148, FANCM, ZNF627, GAPVD1, ATR, BRCA2, DNAJB14, BAGE2, ZBTB1, VMA21, PLCG2, ZBTB6, RANBP17, MGA, ATAD2B, C3orf38, HAPSTR1, NRIP1,
SCAF8, INTS2, ZZZ3, SPOPL, CEP350, ZNF572, SLC2A3P4, RC3H2, LTN1, ARID2, USP37, KLHL28, ERBIN, RBM27, RPE, FNIP1, CCNT1, STAG1, TLK2, TOGARAM1, SACK1B, SLC25A24, ZFP1, PPP4R2, H4C5,
NBN, CREB1, DMXL2, ATG2B, NRAS, ZNF624, MAP4K3, PANK3, UBR3, TOP2B, AQR, ARL5A, CEP120, SPAST, SIX4, BRWD1, KLHL11, ZNF564, ZNF286A, MAP3K2, ZFP62, MIER3, ZNF460, MPHOSPH9, SLF2,
LMBR1, PGGT1B, BRIP1, SIKE1, ZNF322, IDE, USP38, XPO4, RGPD8, ZFYVE16, DPY19L4, LRRC58, ARPP19, RO60, TMED8, ZNF24, H2AC20, SRBD1, EIF4B, APPBP2, CSDE1, DNAJC13, LRBA, STX17, H3C8,
ZFX, RNF169, SPICE1, GNAI3, RNGTT, ZBTB41, OSBPL8, DICER1, ZNF260, ZNF184, PRELID3B, DNA2, CMTR2, SMAD5, LIN54, SF3B1, ZNF138, EPB41L5, WASHC4, ZC3H11A, STAM2, BCLAF1, MOB1A, ASB7, RAD54B,
ALG10, CHD8, FAM171B, OXR1, ATP6V1A, MARCHF7, ZNF252P, EXOC6, FASTKD2, TBK1, ZNF443, PARD6B, APC, ZNF708, NMD3, ELK4, PARG, H1-5, TRPM7, CEP192, R3HCC1L, NSD1, H2AC14, TMX1, PDIK1L,
LARP4, CHD6, RPS6KB1, PIKFYVE, NCBP1, RP11-72B4.2, ZBTB24, RP1-34B20.21, FBXW11, ECPAS, WAPL, CAPZA1, ZNF227, TRIQK, EPS15, SENP6, ZNF217, SMARCA5, H3C6, TYW2, TASOR, H2BC8, HELZ, RICTOR, DOCK1,
FAM106DP, ZNF887P, ZNF267, ZNF518A, ZBTB33, CDC40, ARL5B, STYX, ZBTB37, CLTC, PHACTR2, TRIP12, PPP1R15B, RP11-382A20.3, KMT5B, FAM199X, DCP2, AP4E1, DHX40, ZNF654, DENND4C, RNF139, H1-3, MCM9, H2BC6,
TUBD1, TRMO, PEX13, FAM185BP, GTF3C3, CLOCK, BLM, LIN7C, CPNE3, AGGF1, STXBP5, TMOD3, SLC35F5, PIK3R4, ZNF644, PDS5B, VCPIP1, NCOA3, DYRK2, XRCC5, CHD1, GAN, TMEM184C, ARHGAP5, NUCKS1,
MTX3, NBEAL1, FRYL, ATP11C, CTDSPL2, TRUB1, ARMCX5, ZMYM1, XPO1, MAP10, UBE4A, DHX9, FAM185A, TRIM37, FUBP1, NDUFS1, RALGAPA1, ZNF280C, ZNF525, G2E3, ZFP90, TADA1, DDX20, COG3, MSH6,
MREG, POLQ, USP34, RPRD1A, PRKAR1A, NEDD1, H2AC21, CCDC117, ZNF680, OTUD6B, FHIP2A, SAMD15, TEX10, CCNT2, WDR43, ZNF14, GNA13, PTBP3, PLLP, TASP1, MTND4P15, PPM1A, AC005042.2, BAG5, DPP8
